# protease inhibitor complex

Organism: Rattus norvegicus
Source: Gene Ontology annotations
Aspect: cellular component
Evidence codes: IEA electronic annotation; ISO sequence orthology

A heterodimeric protein complex that contains a protease inhibitor and a protease; formation of the complex inhibits protease activity.

Genes annotated directly (1):
- Mmp2 (matrix metallopeptidase 2): part of, IEA; ISO

Genes annotated directly: part of, ISO (4):
Casp1, Casp7, Timp2, Xiap

Further genes annotated to more specific terms (6):
Klk8 Plat Plau Serpina5 Serpinb6a Serpine1

Identifier: GO:0097179
Parent terms: is a peptidase inhibitor complex
Child terms with annotated genes: serine protease inhibitor complex (6)
